Organism: Mus musculus
Source: MSigDB 2026.2.Mm, Mammalian Phenotype Ontology

Members (33):
Acsl6 Adcyap1 Atp7b Ccl3 Ccr5 Cln3 Cyp4v3 Fam76b Gpr101 Hgsnat Il1r1 Man2c1 Matr3 Mfsd2a Naxd Neil3 Npc1 Nr1h2 Pcare Ppt1 Prcd Prelp Prph2 Ptgdr Ptpn6
Rsph9 Sarm1 Ss18l1 Susd4 Tlr2 Tnfaip3 Trem2 Vps54

Gene list: MP_ABNORMAL_MICROGLIAL_CELL_ACTIVATION
any anomaly in change in morphology and behavior of a microglial cell resulting from exposure to a cytokine, chemokine, cellular ligand, or soluble factor, during the maturation to the fully active phagocytic form
Exact source: MP:0010762
